# RITONAVIR

Organism: Homo sapiens
Source: DGIdb

Targets (24):
- ABCB1 (ATP binding cassette subfamily B member 1): DTC
- ABCC1 (ATP binding cassette subfamily C member 1 (ABCC1 blood group)): NCI
- ABCC2 (ATP binding cassette subfamily C member 2): PharmGKB
- APOC1 (apolipoprotein C1): PharmGKB
- APOC3 (apolipoprotein C3): PharmGKB
- APOE (apolipoprotein E): PharmGKB
- CXCL10 (C-X-C motif chemokine ligand 10): NCI
- CYP2B6 (cytochrome P450 family 2 subfamily B member 6): NCI
- CYP2D6 (cytochrome P450 family 2 subfamily D member 6 (gene/pseudogene)): PharmGKB
- CYP2E1 (cytochrome P450 family 2 subfamily E member 1): NCI
- CYP3A4 (cytochrome P450 family 3 subfamily A member 4): PharmGKB
- CYP3A43 (cytochrome P450 family 3 subfamily A member 43): inhibitor; ChEMBL
- CYP3A5 (cytochrome P450 family 3 subfamily A member 5): inhibitor; ChEMBL, GuideToPharmacology
- CYP3A7 (cytochrome P450 family 3 subfamily A member 7): inhibitor; ChEMBL
- ERVW-4 (endogenous retrovirus group W member 4): inhibitor; ChEMBL
- IFNL3 (interferon lambda 3): FDA
- KAT2A (lysine acetyltransferase 2A): DTC
- NPSR1 (neuropeptide S receptor 1): DTC
- TLR4 (toll like receptor 4): NCI
- TOMM40 (translocase of outer mitochondrial membrane 40): PharmGKB
- UGT1A1 (UDP glucuronosyltransferase family 1 member A1): inhibitor; GuideToPharmacology
- UGT1A3 (UDP glucuronosyltransferase family 1 member A3): PharmGKB
- UGT1A7 (UDP glucuronosyltransferase family 1 member A7): PharmGKB
- VDR (vitamin D receptor): DTC
